medium-chain-aldehyde dehydrogenase activity (GO:0052814)
Mus musculus, miEAA, GO Annotations indirect mature

microRNAs (6):
- mmu-miR-9-5p
- mmu-miR-362-5p
- mmu-miR-34b-5p
- mmu-miR-301b-3p
- mmu-miR-181a-5p
- mmu-miR-19b-3p
